Organism: Rattus norvegicus
Source: PathWhiz, Enrichment Map gene sets
Note: members projected from human orthologs

Genes (6):
- Cyp2b2 (cytochrome P450, family 2, subfamily b, polypeptide 2)
- Aldh1a1 (aldehyde dehydrogenase 1 family, member A1)
- Cyp2c11 (cytochrome P450, subfamily 2, polypeptide 11)
- Gstm2 (glutathione S-transferase mu 2)
- Aldh3a1 (aldehyde dehydrogenase 3 family, member A1)
- Cyp2a3 (cytochrome P450, family 2, subfamily a, polypeptide 3)

Pathway: Cyclophosphamide Action Pathway
Identifier: PW000248
